# GOCC_TRANSFORMING_GROWTH_FACTOR_BETA_COMPLEX

Organism: Mus musculus
Source: MSigDB 2026.2.Mm, GO cellular component

transforming growth factor beta complex

Members (7):
Ltbp1, Ltbp2, Tgfb1, Ltbp4, Ltbp3, Tgfb3, Tgfb2

Exact source: GO:0099126
